Organism: Homo sapiens
Source: Enrichr library Rare Diseases GeneRIF Gene Lists
Set type: genes associated with a disease
Resource: https://www.ncbi.nlm.nih.gov/gene/about-generif

Genes (15):
SLC1A2 ABCD4 NR1H4 ENPP2 ATP8B1 TJP2 ABCB1 ABCB11 CDC50A ABCC3 MYO5B HNF4A NR5A2 LAMP2 ABCB4

Gene set: Cholestasis progressive familial intrahepatic 3
